Disease: Cellular Blue Nevus
Species: Homo sapiens
Database: DisGeNET, all sources
UMLS: C0334448
Class: Neoplastic Process

Score below 0.1, mostly text-mined (9):
- GNAQ (G protein subunit alpha q)
- BAP1 (BRCA1 associated deubiquitinase 1)
- ALK (ALK receptor tyrosine kinase)
- CCND1 (cyclin D1)
- KIT (KIT proto-oncogene, receptor tyrosine kinase)
- KRAS (KRas proto-oncogene, GTPase)
- PCNA (proliferating cell nuclear antigen)
- RREB1 (ras responsive element binding protein 1)
- CYSLTR2 (cysteinyl leukotriene receptor 2)
